ZNF566 (zinc finger protein 566)
Homo sapiens, ChEA3, ARCHS4 co-expression library

Content: the 300 genes whose expression follows the factor's most closely across public RNA-seq samples

Co-expressed genes (300):
ZBTB8B ZNF793 ZNF713 CA5A TCF23 FAM221A ZNF891 AP4S1 ZBTB8A NPFFR1 HCAR1 ZNF556 TSLIG3C UPF1 GANAB ZNF506 MCF2L2 U2AF2 ISY1-RAB43 ATXN7L3 ZNF774 SZRD1 MINK1 MORN3 TRIM73
OR7D2 GTF2IRD2 WDR1 MOGS TMEM266 APH1A ZNF382 NUCB1 RAB1B PCDHB1 ZNF431 KCTD19 KIR3DX1 FLII ZNF674 ZNF665 ZNF850 PKD1L2 PCDHA4 NACC1 BAG6 NFE2L1 CHMP4B TRIM72 INPPL1
ZNF8 SDF4 PGBD4 NOP9 HDGF ADGRD2 PRKCSH ACBD7 IZUMO2 P4HB NELFB AKT1 ZNF70 CNR2 TRAF7 GNB1 TLCD2 ATP1A4 ZNF969P P2RX5-TAX1BP3 MYH9 PDE11A PBX2 CCNB3P1 MGAT4B
SEC61A1 MPV17L SLC35E3 PPP5D1P BLTP2 SPATA6L PPP6R1 HDLBP ZBTB3 PRRC2A GEMIN6 RAB35 LRRC57 CCDC122 RNFT2 PRPF19 EIF4G1 NMNAT1 RPS6KA5 CAPNS1 NUGGC MRPS17P1 ZNF716 KIF6 CCDC90B
DMAC2L LRRC59 TCEANC2 ZNF829 FAM227A PTGES3L LASP1 PPP1R9B BCAS4 CATSPERG TMEM105 HNRNPUL2-BSCL2 ZDHHC15 ARF3 OLA1P3 TAOK2 LINC02210 GALR1 SLC25A16 INTS1 GNB2 ZDHHC5 SMG5 SH3BP5L PAAF1
FAAP24 LAMP1 ZNF554 GRINA TMEM68 TMEM192 C5AR2 ZNF785 PSPN ZNF99 FAM120A FOXL2NB SLC9A4 ZNF273 ASPA TLN1 TMEM259 PCDHGA6 PNPLA6 RILPL1 ZNF320 CENPB PDZD7 MGAT4C YKT6
PCDHA9 RAB5C XKR9 ZNF626 MTFMT TPD52L2 HNRNPUL1 PDE4C SUZ12P1 HYPK ZNF26 ORC4 PCBD2 ZNF383 MOGAT3 PTPA RAD23B HNRNPL GLB1L3 EIF4H KLHL7 XPNPEP3 EEF2 KDM5C SNRNP70
SLC39A7 CIC TMEM213 ZNF835 DNAJC5 HERC2P8 PLXNB2 HERC2P5 LHFPL5 ACIN1 CFAP92 ZNF557 CSNK1G2 HNRNPA1P54 ERF PKM ATP1A1 ARHGDIA ZBTB7B CHPF2 OPRD1 ZNF568 SEPTIN9 HINFP PDCD6IPP2
TRAPPC2 RDH13 F2RL3 RPS6KA4 HIRA PRKACA SND1 CANT1 CDC42BPB SCAF1 HTN1 SMARCD2 PCNX3 GTF2IP7 ELOCP33 CNKSR3 SBF1 ALG14 FBRS KCNV1 USP5 TFE3 FAM168B EIF1AXP1 AGO3
TRIM28 AMD1P4 MPLKIP CAPN1 KCNG4 LRRC36 ZFP14 FBXO48 MTND4P30 NMTRS-TGA3-1 IGHD1-1 IGHD1-14 IGHD1-20 IGHD1-26 IGHD1-7 IGHD1OR15-1A IGHD1OR15-1B IGHD2-21 IGHD4-11 IGHD4-17 IGHD4-23 IGHD4-4 IGHD4OR15-4A IGHD4OR15-4B IGHD5-12
IGHD5-18 IGHD5-24 IGHD5-5 IGHD5OR15-5A IGHD5OR15-5B IGHD6-13 IGHD6-19 IGHD6-25 IGHD6-6 IGHD7-27 IGHVIII-22-2 TRBD1 TRDD1 TRDD2 TRDD3 TRIM60P10Y RBM22P2 ELOCP4 SART1 GPR137C ZNF519 ASB18 TKT PLCB3 TSPY21P
IGHD3OR15-3A IGHD3OR15-3B MTND3P3 ELOCP13 PCDHGA8 PTGR2 ABCA9 KRTAP5-14P WTIP YWHAEP2 RHBG ZNF527 CARM1 ANKRD52 CORO1B TOGARAM2 SUPT6H PLEKHM2 GABPB2 DVL1 ASB3 RPAIN STPG1 EHBP1L1 POLN
